response to nerve growth factor
Rattus norvegicus, Gene Ontology annotations

A process that results in a change in state or activity of a cell or an organism (in terms of movement, secretion, enzyme production, gene expression, etc.) as a result of a nerve growth factor stimulus.

Identifier: GO:1990089
Synonyms: response to nerve growth factor stimulus
Parent terms: is a response to growth factor
Child terms with annotated genes: cellular response to nerve growth factor stimulus (97)
Aspect: biological process
Evidence codes: IEP expression pattern

Genes annotated directly (6):
- Avp (arginine vasopressin): involved in, IEP PMID:11709626
- Bdnf (brain-derived neurotrophic factor): involved in, IEP PMID:10366647
- Kcnc1 (potassium voltage-gated channel subfamily C member 1): involved in, IEP PMID:18775767; IEP PMID:9526005
- Kcnc2 (potassium voltage-gated channel subfamily C member 2): involved in, IEP PMID:18775767
- Mapk9 (mitogen-activated protein kinase 9): involved in, IEP PMID:11356687
- Ptn (pleiotrophin): involved in, IEP PMID:16914133

Further genes annotated to more specific terms (96):
Acap2, Akt1, Apc, App, Arf6, Arpc2, Arpc3, Bcl2l11, Bptf, Braf, Calca, Cbl, Cd2ap, Cdc5l, Cib1, Coro1a, Creb1, Crk, Crnkl1, Csnk1d, Csnk1e, Cstf2, Dlg1, Dnmt1, Dync1h1,
Dync1i2, Dync1li1, Dync1li2, E2f1, Eef1a1, Eef2, Eef2k, Ehd1, Eif4a3, Elavl4, Ep300, Fbxo43, Fgfr1, Foxo3, Gad2, Gria1, Gria2, Grip1, Hes1, Hspa5, Id1, Irs1, Kat2a, Kidins220, Kif1b,
Kif5a, L1cam, Lcn2, Magi2, Micall1, Mir221, Mir222, Mos, Myoc, Nf1, Nfkb1, Ngf, Nrg1, Ntf3, Ntf4, Ntrk1, Ntrk2, Ntrk3, Nts, Optn, Parp1, Pdpk1, Pten, Ptpn1, Rab35,
Rap1a, Rapgef1, Rapgef2, Rapgef4, Rpl8, Rpl9, Rps3, Scnn1b, Scnn1g, Serpine1, Sh3gl2, Shoc2, Snx27, Stmn2, Stmn3, Tac1, Tmem108, Trpv1, Ube3a, Usp8, Wasf1
